protein monoubiquitination
Dictyostelium discoideum, Gene Ontology annotations

Addition of a single ubiquitin group to a protein.

Identifier: GO:0006513
Synonyms: protein monoubiquitinylation; protein monoubiquitylation
Parent terms: is a protein ubiquitination
Aspect: biological process
Evidence codes: IBA biological aspect of ancestor; IEA electronic annotation

Genes annotated directly (1):
- rad18 (C3HC4-type zinc finger-containing protein): involved in, IEA; IBA

Genes annotated directly: involved in, IBA (7):
DDB_G0273381, DDB_G0273643, DDB_G0281183, DDB_G0281929, DDB_G0282947, DDB_G0291612, DDB_G0292744
